Posterior Circulation Transient Ischemic Attack
Homo sapiens, DisGeNET, curated associations

UMLS: C0472381
Class: Disease or Syndrome

Associated genes (10):
- ADORA1 (adenosine A1 receptor): score 0.30; CTD; 1 papers
- BAD (BCL2 associated agonist of cell death): score 0.30; CTD; 1 papers
- C3 (complement C3): score 0.30; CTD; 1 papers
- CASP9 (caspase 9): score 0.30; CTD; 1 papers
- ILK (integrin linked kinase): score 0.30; CTD; 1 papers
- SOD1 (superoxide dismutase 1): score 0.30; CTD; 4 papers
- SOD2 (superoxide dismutase 2): score 0.30; CTD; 1 papers
- HTRA2 (HtrA serine peptidase 2): score 0.30; CTD; 1 papers
- CYCS (cytochrome c, somatic): score 0.30; CTD; 1 papers
- NDRG2 (NDRG family member 2): score 0.30; CTD; 1 papers
